Organism: Mus musculus
Source: Alliance of Genome Resources disease annotations
Evidence codes: IEA electronic annotation

Associated genes (5):
- Bcl10 (B cell leukemia/lymphoma 10): implicated via orthology, IEA based on BCL10 (Hsa)
- Birc3 (baculoviral IAP repeat-containing 3): implicated via orthology, IEA based on BIRC3 (Hsa)
- Cxcr4 (C-X-C motif chemokine receptor 4): marker via orthology, IEA based on CXCR4 (Hsa)
- H2-Aa (histocompatibility 2, class II antigen A, alpha): implicated via orthology, IEA based on HLA-DQA1 (Hsa)
- Malt1 (MALT1 paracaspase): implicated via orthology, IEA based on MALT1 (Hsa)

Disease: extranodal marginal zone lymphoma of mucosa-associated lymphoid tissue
A marginal zone B-cell lymphoma that has material basis in mucosal tissue involved in antibody production.
Identifier: DOID:0050909
Synonyms: LYMPHOMA, MUCOSA-ASSOCIATED LYMPHOID TYPE; Lymphoma of Mucosa Associated Lymphoid Tissue; MALT lymphoma; MALT lymphoma of the dura; MALT LYMPHOMA, SOMATIC; mucosa associated lymphoid tissue lymphoma
Parent terms: is a marginal zone lymphoma
